autosomal recessive intellectual developmental disorder 77
Caenorhabditis elegans, Alliance of Genome Resources disease annotations

An autosomal recessive intellectual developmental disorder that is characterized by global developmental delay with variably impaired cognitive development apparent from infancy and that has material basis in homozygous mutation in the CEP104 gene on chromosome 1p36.

Identifier: DOID:0081236
Synonyms: MRT77
Parent terms: is a autosomal recessive intellectual developmental disorder
Evidence codes: IEA electronic annotation

Associated genes (1):
- T06D8.2 (UVR domain-containing protein): implicated via orthology, IEA based on CEP104 (Hsa)
